Organism: Homo sapiens
Source: miEAA, MNDR precursor

microRNAs (542):
hsa-let-7a-1, hsa-let-7a-2, hsa-let-7a-3, hsa-let-7b, hsa-let-7c, hsa-let-7d, hsa-let-7e, hsa-let-7f-1, hsa-let-7f-2, hsa-let-7g, hsa-let-7i, hsa-mir-1-1, hsa-mir-1-2, hsa-mir-100, hsa-mir-101-1, hsa-mir-101-2, hsa-mir-103a-1, hsa-mir-103a-2, hsa-mir-103b-1, hsa-mir-103b-2, hsa-mir-105-1, hsa-mir-105-2, hsa-mir-106a, hsa-mir-106b, hsa-mir-107,
hsa-mir-10a, hsa-mir-10b, hsa-mir-1180, hsa-mir-1181, hsa-mir-1183, hsa-mir-1202, hsa-mir-1207, hsa-mir-122, hsa-mir-1224, hsa-mir-1227, hsa-mir-1228, hsa-mir-1229, hsa-mir-1231, hsa-mir-1233-1, hsa-mir-1233-2, hsa-mir-1234, hsa-mir-1236, hsa-mir-124-1, hsa-mir-124-2, hsa-mir-124-3, hsa-mir-1245a, hsa-mir-1245b, hsa-mir-1246, hsa-mir-1247, hsa-mir-1249,
hsa-mir-1256, hsa-mir-1258, hsa-mir-125a, hsa-mir-125b-1, hsa-mir-125b-2, hsa-mir-126, hsa-mir-1260a, hsa-mir-1266, hsa-mir-127, hsa-mir-1271, hsa-mir-1273c, hsa-mir-1275, hsa-mir-128-1, hsa-mir-128-2, hsa-mir-1285-1, hsa-mir-1285-2, hsa-mir-1286, hsa-mir-1287, hsa-mir-129-1, hsa-mir-129-2, hsa-mir-1290, hsa-mir-1293, hsa-mir-1296, hsa-mir-1297, hsa-mir-1299,
hsa-mir-1301, hsa-mir-1302-1, hsa-mir-1302-2, hsa-mir-1302-3, hsa-mir-1302-4, hsa-mir-1302-5, hsa-mir-1302-6, hsa-mir-1302-7, hsa-mir-1302-8, hsa-mir-1303, hsa-mir-1305, hsa-mir-130a, hsa-mir-130b, hsa-mir-132, hsa-mir-1322, hsa-mir-1323, hsa-mir-133a-1, hsa-mir-133a-2, hsa-mir-133b, hsa-mir-134, hsa-mir-135a-1, hsa-mir-135a-2, hsa-mir-135b, hsa-mir-136, hsa-mir-138-1,
hsa-mir-138-2, hsa-mir-139, hsa-mir-140, hsa-mir-141, hsa-mir-142, hsa-mir-143, hsa-mir-144, hsa-mir-145, hsa-mir-1469, hsa-mir-146a, hsa-mir-146b, hsa-mir-1471, hsa-mir-147a, hsa-mir-147b, hsa-mir-148a, hsa-mir-148b, hsa-mir-149, hsa-mir-150, hsa-mir-151a, hsa-mir-151b, hsa-mir-152, hsa-mir-153-1, hsa-mir-153-2, hsa-mir-154, hsa-mir-155,
hsa-mir-15a, hsa-mir-15b, hsa-mir-16-1, hsa-mir-16-2, hsa-mir-17, hsa-mir-181a-1, hsa-mir-181a-2, hsa-mir-181b-1, hsa-mir-181b-2, hsa-mir-181c, hsa-mir-181d, hsa-mir-182, hsa-mir-1827, hsa-mir-183, hsa-mir-185, hsa-mir-186, hsa-mir-187, hsa-mir-188, hsa-mir-18a, hsa-mir-18b, hsa-mir-1909, hsa-mir-190a, hsa-mir-190b, hsa-mir-191, hsa-mir-1915,
hsa-mir-192, hsa-mir-193a, hsa-mir-193b, hsa-mir-194-1, hsa-mir-194-2, hsa-mir-195, hsa-mir-196a-1, hsa-mir-196a-2, hsa-mir-196b, hsa-mir-197, hsa-mir-198, hsa-mir-199a-1, hsa-mir-199a-2, hsa-mir-199b, hsa-mir-19a, hsa-mir-19b-1, hsa-mir-19b-2, hsa-mir-200a, hsa-mir-200b, hsa-mir-200c, hsa-mir-202, hsa-mir-204, hsa-mir-205, hsa-mir-208a, hsa-mir-208b,
hsa-mir-20a, hsa-mir-20b, hsa-mir-21, hsa-mir-210, hsa-mir-211, hsa-mir-2110, hsa-mir-212, hsa-mir-214, hsa-mir-215, hsa-mir-216a, hsa-mir-216b, hsa-mir-217, hsa-mir-218-1, hsa-mir-218-2, hsa-mir-22, hsa-mir-221, hsa-mir-222, hsa-mir-223, hsa-mir-224, hsa-mir-2355, hsa-mir-23a, hsa-mir-23b, hsa-mir-24-1, hsa-mir-24-2, hsa-mir-25,
hsa-mir-26a-1, hsa-mir-26a-2, hsa-mir-26b, hsa-mir-27a, hsa-mir-27b, hsa-mir-28, hsa-mir-2861, hsa-mir-296, hsa-mir-297, hsa-mir-298, hsa-mir-299, hsa-mir-29a, hsa-mir-29b-1, hsa-mir-29b-2, hsa-mir-29c, hsa-mir-300, hsa-mir-301a, hsa-mir-301b, hsa-mir-302a, hsa-mir-302b, hsa-mir-302c, hsa-mir-302d, hsa-mir-302e, hsa-mir-302f, hsa-mir-30a,
hsa-mir-30b, hsa-mir-30c-1, hsa-mir-30c-2, hsa-mir-30d, hsa-mir-30e, hsa-mir-31, hsa-mir-3130-1, hsa-mir-3130-2, hsa-mir-3148, hsa-mir-3151, hsa-mir-3163, hsa-mir-3179-1, hsa-mir-3179-2, hsa-mir-3179-3, hsa-mir-3186, hsa-mir-3196, hsa-mir-32, hsa-mir-320a, hsa-mir-320b-1, hsa-mir-320b-2, hsa-mir-320c-1, hsa-mir-320c-2, hsa-mir-320d-1, hsa-mir-320d-2, hsa-mir-320e,
hsa-mir-323a, hsa-mir-323b, hsa-mir-324, hsa-mir-325, hsa-mir-326, hsa-mir-328, hsa-mir-329-1, hsa-mir-329-2, hsa-mir-330, hsa-mir-331, hsa-mir-335, hsa-mir-337, hsa-mir-338, hsa-mir-339, hsa-mir-33a, hsa-mir-33b, hsa-mir-340, hsa-mir-342, hsa-mir-345, hsa-mir-34a, hsa-mir-34b, hsa-mir-34c, hsa-mir-361, hsa-mir-362, hsa-mir-363,
hsa-mir-365a, hsa-mir-365b, hsa-mir-367, hsa-mir-369, hsa-mir-370, hsa-mir-371a, hsa-mir-372, hsa-mir-373, hsa-mir-374a, hsa-mir-374b, hsa-mir-375, hsa-mir-376a-1, hsa-mir-376a-2, hsa-mir-376b, hsa-mir-376c, hsa-mir-377, hsa-mir-378a, hsa-mir-378b, hsa-mir-378c, hsa-mir-378d-1, hsa-mir-378d-2, hsa-mir-378e, hsa-mir-378f, hsa-mir-378g, hsa-mir-378h,
hsa-mir-378i, hsa-mir-379, hsa-mir-381, hsa-mir-382, hsa-mir-383, hsa-mir-384, hsa-mir-3940, hsa-mir-409, hsa-mir-410, hsa-mir-411, hsa-mir-421, hsa-mir-422a, hsa-mir-423, hsa-mir-424, hsa-mir-425, hsa-mir-4257, hsa-mir-429, hsa-mir-4306, hsa-mir-431, hsa-mir-432, hsa-mir-433, hsa-mir-448, hsa-mir-449a, hsa-mir-449b, hsa-mir-449c,
hsa-mir-450a-1, hsa-mir-450a-2, hsa-mir-450b, hsa-mir-451a, hsa-mir-451b, hsa-mir-452, hsa-mir-454, hsa-mir-455, hsa-mir-483, hsa-mir-484, hsa-mir-485, hsa-mir-487a, hsa-mir-487b, hsa-mir-488, hsa-mir-489, hsa-mir-490, hsa-mir-491, hsa-mir-492, hsa-mir-493, hsa-mir-494, hsa-mir-495, hsa-mir-497, hsa-mir-498, hsa-mir-499a, hsa-mir-499b,
hsa-mir-500a, hsa-mir-500b, hsa-mir-501, hsa-mir-502, hsa-mir-503, hsa-mir-504, hsa-mir-505, hsa-mir-506, hsa-mir-507, hsa-mir-508, hsa-mir-509-1, hsa-mir-509-2, hsa-mir-509-3, hsa-mir-510, hsa-mir-511, hsa-mir-512-1, hsa-mir-512-2, hsa-mir-513a-1, hsa-mir-513a-2, hsa-mir-513b, hsa-mir-513c, hsa-mir-514a-1, hsa-mir-514a-2, hsa-mir-514a-3, hsa-mir-515-1,
hsa-mir-515-2, hsa-mir-516a-1, hsa-mir-516a-2, hsa-mir-516b-1, hsa-mir-516b-2, hsa-mir-517a, hsa-mir-517c, hsa-mir-518a-1, hsa-mir-518a-2, hsa-mir-518b, hsa-mir-518c, hsa-mir-518e, hsa-mir-518f, hsa-mir-519a-1, hsa-mir-519a-2, hsa-mir-519b, hsa-mir-519c, hsa-mir-519d, hsa-mir-519e, hsa-mir-520a, hsa-mir-520b, hsa-mir-520c, hsa-mir-520d, hsa-mir-520e, hsa-mir-520f,
hsa-mir-520g, hsa-mir-520h, hsa-mir-521-1, hsa-mir-521-2, hsa-mir-522, hsa-mir-523, hsa-mir-524, hsa-mir-525, hsa-mir-526a-1, hsa-mir-526a-2, hsa-mir-526b, hsa-mir-527, hsa-mir-532, hsa-mir-539, hsa-mir-542, hsa-mir-544a, hsa-mir-544b, hsa-mir-545, hsa-mir-548a-1, hsa-mir-548a-2, hsa-mir-548a-3, hsa-mir-548b, hsa-mir-548c, hsa-mir-548d-1, hsa-mir-548d-2,
hsa-mir-550a-1, hsa-mir-550a-2, hsa-mir-550a-3, hsa-mir-550b-1, hsa-mir-550b-2, hsa-mir-551a, hsa-mir-552, hsa-mir-557, hsa-mir-561, hsa-mir-564, hsa-mir-567, hsa-mir-569, hsa-mir-570, hsa-mir-571, hsa-mir-572, hsa-mir-574, hsa-mir-575, hsa-mir-577, hsa-mir-582, hsa-mir-583, hsa-mir-584, hsa-mir-589, hsa-mir-590, hsa-mir-591, hsa-mir-592,
hsa-mir-593, hsa-mir-595, hsa-mir-596, hsa-mir-598, hsa-mir-599, hsa-mir-600, hsa-mir-601, hsa-mir-602, hsa-mir-603, hsa-mir-605, hsa-mir-608, hsa-mir-610, hsa-mir-611, hsa-mir-612, hsa-mir-614, hsa-mir-615, hsa-mir-616, hsa-mir-617, hsa-mir-619, hsa-mir-621, hsa-mir-622, hsa-mir-624, hsa-mir-625, hsa-mir-627, hsa-mir-628,
hsa-mir-629, hsa-mir-630, hsa-mir-632, hsa-mir-633, hsa-mir-635, hsa-mir-636, hsa-mir-637, hsa-mir-638, hsa-mir-640, hsa-mir-641, hsa-mir-642a, hsa-mir-642b, hsa-mir-646, hsa-mir-647, hsa-mir-648, hsa-mir-650, hsa-mir-652, hsa-mir-654, hsa-mir-655, hsa-mir-657, hsa-mir-658, hsa-mir-659, hsa-mir-660, hsa-mir-661, hsa-mir-662,
hsa-mir-663a, hsa-mir-663b, hsa-mir-668, hsa-mir-671, hsa-mir-675, hsa-mir-7-1, hsa-mir-7-2, hsa-mir-7-3, hsa-mir-708, hsa-mir-711, hsa-mir-718, hsa-mir-744, hsa-mir-758, hsa-mir-760, hsa-mir-765, hsa-mir-766, hsa-mir-767, hsa-mir-769, hsa-mir-873, hsa-mir-874, hsa-mir-885, hsa-mir-9-1, hsa-mir-9-2, hsa-mir-9-3, hsa-mir-922,
hsa-mir-92a-1, hsa-mir-92a-2, hsa-mir-92b, hsa-mir-93, hsa-mir-933, hsa-mir-935, hsa-mir-938, hsa-mir-941-1, hsa-mir-941-3, hsa-mir-941-4, hsa-mir-942, hsa-mir-944, hsa-mir-95, hsa-mir-96, hsa-mir-98, hsa-mir-99a, hsa-mir-99b

microRNA set: Graves disease
